# Cppapap

Organism: Caenorhabditis elegans
Source: WormBase anatomy annotations

Embryonic cell of pedigree Cppapap.

Genes expressed here (3):
- hlh-1 (Myoblast determination protein 1 homolog): WBPaper00001358; WBPaper00002044
- pha-1 (F-box domain-containing protein;FTH domain-containing protein): WBPaper00002047
- hcp-3 (Histone H3-like centromeric protein hcp-3): uncertain, WBPaper00005281

Identifier: WBbt:0005864
Parent terms: is a body wall muscle cell from C lineage; is a embryonic cell; is a DLR muscle
